Amylases (AMY)
Drosophila melanogaster, FlyBase gene groups

Identifier: FBgg0001348
Parent terms: subgroup of O-glycosyl hydrolases (OGH)

Members (3):
- Amy-p (Amylase proximal)
- Amyrel (Amylase related)
- Amy-d (Amylase distal)
